GO term: pyrimidine-containing compound biosynthetic process
Species: Homo sapiens
Database: Gene Ontology annotations
Description: The chemical reactions and pathways resulting in the formation of a pyrimidine-containing compound, i.e. any compound that contains pyrimidine or a formal derivative thereof.
Identifier: GO:0072528
Synonyms: pyrimidine and derivative biosynthetic process; pyrimidine-containing compound anabolism; pyrimidine-containing compound biosynthesis; pyrimidine-containing compound formation; pyrimidine-containing compound synthesis
Parent terms: is a biosynthetic process; is a pyrimidine-containing compound metabolic process
Child terms with annotated genes: pyrimidine nucleotide biosynthetic process (37); pyrimidine-containing compound salvage (10); pyrimidine nucleobase biosynthetic process (11); thiamine-containing compound biosynthetic process (5); pyrimidine nucleoside biosynthetic process (7)
Aspect: biological process
Evidence codes: IEA electronic annotation

Genes annotated directly (3):
- DHFR (dihydrofolate reductase): involved in, IEA
- CAD (carbamoyl-phosphate synthetase 2, aspartate transcarbamylase, and dihydroorotase): involved in, IEA
- DHFR2 (dihydrofolate reductase 2): involved in, IEA

Further genes annotated to more specific terms (44):
- CTPS1 (CTP synthase 1)
- SLC4A7 (solute carrier family 4 member 7)
- NME9 (NME/NM23 family member 9)
- UCK2 (uridine-cytidine kinase 2)
- DUT (deoxyuridine triphosphatase)
- NME7 (NME/NM23 family member 7)
- NME2 (NME/NM23 nucleoside diphosphate kinase 2)
- SHMT1 (serine hydroxymethyltransferase 1)
- PRPS1 (phosphoribosyl pyrophosphate synthetase 1)
- UPRT (uracil phosphoribosyltransferase homolog)
- MTOR (mechanistic target of rapamycin kinase)
- TPK1 (thiamin pyrophosphokinase 1)
- NME4 (NME/NM23 nucleoside diphosphate kinase 4)
- DTYMK (deoxythymidylate kinase)
- CPS1 (carbamoyl-phosphate synthase 1)
- TK2 (thymidine kinase 2)
- DCTD (dCMP deaminase)
- CMPK2 (cytidine/uridine monophosphate kinase 2)
- AK5 (adenylate kinase 5)
- THTPA (thiamine triphosphatase)
- UPP2 (uridine phosphorylase 2)
- TYMS (thymidylate synthetase)
- SLC25A19 (solute carrier family 25 member 19)
- AK9 (adenylate kinase 9)
- Q6ZN92
- UCK1 (uridine-cytidine kinase 1)
- RRM1 (ribonucleotide reductase catalytic subunit M1)
- CDADC1 (cytidine and dCMP deaminase domain containing 1)
- NME6 (NME/NM23 nucleoside diphosphate kinase 6)
- DCK (deoxycytidine kinase)
- NME3 (NME/NM23 nucleoside diphosphate kinase 3)
- NME5 (NME/NM23 family member 5)
- DHODH (dihydroorotate dehydrogenase (quinone))
- UPP1 (uridine phosphorylase 1)
- UMPS (uridine monophosphate synthetase)
- SLC19A2 (solute carrier family 19 member 2)
- CTPS2 (CTP synthase 2)
- UCKL1 (uridine-cytidine kinase 1 like 1)
- NME1 (NME/NM23 nucleoside diphosphate kinase 1)
- CDA (cytidine deaminase)
- TK1 (thymidine kinase 1)
- SLC19A3 (solute carrier family 19 member 3)
- RRM2 (ribonucleotide reductase regulatory subunit M2)
- CMPK1 (cytidine/uridine monophosphate kinase 1)
